Relations of Homo sapiens C9orf40 in curated interaction databases, through Pathway Commons

C9orf40 interacts with CALM1 (BioGRID) [PMID 33961781]; CALM2 (BioGRID) [PMID 33961781]; CALM3 (BioGRID) [PMID 33961781]; CALML3 (BioGRID) [PMID 33961781]; COPRS (BioGRID) [PMID 33961781]; CTSA (BioGRID) [PMID 33961781]; DCAF12 (BioGRID) [PMID 37689310]; DCAF4 (BioGRID) [PMID 37689310]; DNAJB8 (IntAct/BioGRID) [PMID 26186194, 28514442, 33961781]; EPDR1 (BioGRID) [PMID 33961781]; GLB1 (BioGRID) [PMID 33961781]; HSPA1A (BioGRID) [PMID 33961781]; HSPA1B (BioGRID) [PMID 33961781]; HSPA7 (BioGRID) [PMID 33961781]; KPNA4 (BioGRID) [PMID 33961781]; LONRF2 (BioGRID) [PMID 33961781]; MGRN1 (IntAct/BioGRID) [PMID 28514442, 33961781]; MOV10 (BioGRID) [PMID 22658674]; NXF1 (BioGRID) [PMID 22658674]; PLOD1 (IntAct/BioGRID) [PMID 28514442, 33961781]; PLPPR2 (IntAct/BioGRID) [PMID 26186194, 28514442, 33961781]; RNF152 (BioGRID) [PMID 33961781]; SHMT2 (BioGRID) [PMID 22658674]; TCEAL1 (IntAct/BioGRID) [PMID 26186194, 28514442, 33961781]; XPO1 (BioGRID) [PMID 26673895].